nitrogen utilization
Schizosaccharomyces pombe, Gene Ontology annotations

A series of processes that forms an integrated mechanism by which a cell or an organism detects the depletion of primary nitrogen source, usually ammonia, and then activates genes to scavenge the last traces of the primary nitrogen source and to transport and metabolize alternative nitrogen sources. The utilization process begins when the cell or organism detects nitrogen levels, includes the activation of genes whose products detect, transport or metabolize nitrogen-containing substances, and ends when nitrogen is incorporated into the cell or organism's metabolism.

Identifier: GO:0019740
Parent terms: is a response to nutrient levels; is a intracellular nitrogen homeostasis
Child terms with annotated genes: ammonia assimilation cycle (3)
Aspect: biological process
Evidence codes: IC inferred by curator; IMP mutant phenotype; ISS sequence or structural similarity

Genes annotated directly (2):
- dao1 (D-amino acid oxidase): involved in, ISS
- per1 (amino acid permease): involved in, IMP PMID:20404084

Genes annotated directly: involved in, IC (4):
- SPOM_SPAC186.03 (L-asparaginase)
- SPOM_SPAC977.12 (L-asparaginase)
- SPOM_SPBPB21E7.09 (L-asparaginase)
- SPOM_SPBPB8B6.05C (L-asparaginase)

Further genes annotated to more specific terms (3):
gln1, glt1, gdh1
